Set: Antisocial personality disorder
Species: Homo sapiens
Database: Enrichr library Rare Diseases AutoRIF ARCHS4 Predictions
Set type: genes associated with a disease
Resource: https://amp.pharm.mssm.edu/geneshot/

Genes (200):
RP4-608O15.3, C3, C4B, TMPRSS6, NR1H4, EPHX1, GYS2, ACOX2, ASGR1, UGT2B7, C5, SLC22A7, ITIH2, APOC2, FGL1, SERPINA1, SERPINF2, INHBC, TOLLIP, AGXT2, PLG, GLYCTK, AFM, FGG, PCK2,
OGDHL, APCS, ADH1A, HPN, ARG1, PGLYRP2, OAF, AMDHD1, APOC3, F12, CYP4F2, UGT2B4, PROS1, G6PC1, FMO5, GJB1, MTTP, CYP27A1, C1orf115, CYP2C8, ACSM2A, ABCC6, PON1, CYP2D6, C2,
LPA, TDO2, CFHR4, HGFAC, HRG, ADH4, APOC1, AGXT, CES2, CFI, F13B, SERPIND1, F11, CPB2, SLCO1B1, ABCB11, MBL2, ACOT12, SLC38A3, RBP4, AKR1C4, AMBP, C8B, NR1I2, HAO1,
ITIH1, PCK1, SEC16B, FGB, PCSK6, CFHR3, F9, UGT1A4, KNG1, CYP2C18, APOA5, MTND4P20, CYP4F12, C3P1, C4A, PRODH2, CPN2, POR, GCKR, MTARC2, UGT1A3, F7, CYP2A6, ORM1, C1S,
SLC22A1, CYP8B1, FMO3, SERPINC1, SLC27A2, ABCG8, ARHGEF10L, SLC2A2, RP5-966M1.6, C8A, HPX, HPR, ADH6, CYP4A11, APOF, ACSM5, UROC1, PROC, RGN, BHMT2, BAAT, PAH, TAT, SELENOP, TMEM176A,
A1CF, GLYAT, ANGPTL3, HAO2, ITIH3, CFHR5, CYP2E1, UGT2B10, RBP5, SAA4, AGT, ATRN, MAOB, ANG, ADH1C, SEMA4G, GNMT, CYP4A22, FGA, ENTPD5, CYP2J2, KHK, TMT1A, ORM2, VTN,
A1BG, AADAC, ASGR2, APOC4-APOC2, SLC25A47, CFHR2, HGD, ABCG5, SLC25A18, ITIH4, ALB, MST1P2, DPYS, HYAL1, SLC28A1, HPD, C4BPA, MAT1A, HNF4A, SLC39A14, MLXIPL, ACSM2B, PCYT2, SDS, CYP2C9,
ABCB4, CES1, CREB3L3, NAT2, GLUD1, FTCD, PC, HP, ALDH4A1, EHHADH, MST1, SERPINA4, AOX1, C9, OTC, TF, F2, CFB, APOH, BHMT, MASP2, C6, C2orf72, PLGLB2, HSD17B6
